GO term: protein heterooligomerization
Species: Saccharomyces cerevisiae S288C
Database: Gene Ontology annotations
Description: The process of creating protein oligomers, compounds composed of a small number, usually between three and ten, of component monomers that are not all identical. Oligomers may be formed by the polymerization of a number of monomers or the depolymerization of a large protein polymer.
Identifier: GO:0051291
Synonyms: protein heterooligomer assembly; protein heterooligomer biosynthesis; protein heterooligomer biosynthetic process; protein heterooligomer formation
Parent terms: is a protein complex oligomerization
Aspect: biological process
Evidence codes: IEA electronic annotation; IPI physical interaction

Genes annotated directly (2):
- TSA1 (thioredoxin peroxidase TSA1): involved in, IPI with TSA2 PMID:41807831; IEA
- TSA2 (thioredoxin peroxidase TSA2): involved in, IPI with TSA1 PMID:41807831; IEA
